Disease: Ependymoma
Species: Homo sapiens
Database: Comparative Toxicogenomics Database
Identifier: MESH:D004806

Marker or mechanism genes (6):
- RTBDN (retbindin): PMID 26075792
- RAB3A (RAB3A, member RAS oncogene family): PMID 26075792
- GDNF (glial cell derived neurotrophic factor): PMID 19138852
- ZNF668 (zinc finger protein 668): PMID 26075792
- EPHB2 (EPH receptor B2): PMID 26075792
- BCL7C (BAF chromatin remodeling complex subunit BCL7C): PMID 26075792
